Organism: Homo sapiens
Source: Enrichr library Rummagene transcription factors
Set type: gene sets mined from supplementary tables of open-access papers
Resource: https://rummagene.com/

Genes (16):
BCL6, FLI1, FOXD1, HOXA10, HOXA9, IRF7, IRF8, JUN, KLF4, MAFB, NFATC2, PRDM1, RARA, RARG, RUNX1, STAT1

Gene set: PMC2810662-gb-2009-10-11-r121-S6.XLSX-Sheet2-SNAI1 SNAI1
Study: PMC2810662
